Organism: Drosophila melanogaster
Source: FlyBase phenotype annotations (phenotypic class, or the anatomical structure affected)

Genes whose perturbation gives this phenotype (1):
- sc (scute): sc<10-1> PMID:7768184

Phenotype: dorsal row
